Elevated expression in Erythrocytes (cell type group)
Homo sapiens, Human Protein Atlas

Genes (326):
- GFI1B (growth factor independent 1B transcriptional repressor): (group enriched, 140.5 nCPM)
- MKRN1: (cell type enhanced, 411.5 nCPM)
- TYMS: (cell type enhanced, 327.1 nCPM)
- FANCA: (cell type enhanced, 121.5 nCPM)
- HAUS6 (HAUS augmin like complex subunit 6): (cell type enhanced, 101.5 nCPM)
- ARHGAP19: (cell type enhanced, 3.6 nCPM)
- IL40: (cell type enriched, 40.8 nCPM)
- MYB: (cell type enhanced, 174.9 nCPM)
- KCNH2: (cell type enhanced, 263.5 nCPM)
- RRM2: (cell type enhanced, 193.2 nCPM)
- PFAS: (cell type enhanced, 39.3 nCPM)
- HMBS: (cell type enhanced, 274.0 nCPM)
- CENPK: (cell type enhanced, 172.6 nCPM)
- TAL1: (cell type enhanced, 87.4 nCPM)
- H2AC13: (group enriched, 106.7 nCPM)
- H2BC9: (cell type enhanced, 105.6 nCPM)
- RUNDC3A: (cell type enhanced, 49.1 nCPM)
- BUB1B: (cell type enhanced, 71.3 nCPM)
- H1-3: (cell type enhanced, 768.3 nCPM)
- SLC5A4: (cell type enhanced, 10.9 nCPM)
- GLRX5: (cell type enhanced, 779.1 nCPM)
- SKA1 (spindle and kinetochore associated complex subunit 1): (cell type enhanced, 7.0 nCPM)
- ORC1: (cell type enhanced, 73.0 nCPM)
- H3C11: (group enriched, 43.5 nCPM)
- LMO2: (cell type enhanced, 408.7 nCPM)
- CDT1: (cell type enhanced, 84.3 nCPM)
- CENPF: (cell type enhanced, 597.7 nCPM)
- H2BC14: (group enriched, 37.1 nCPM)
- H4C3: (cell type enhanced, 4335.0 nCPM)
- SLFN13: (cell type enhanced, 81.7 nCPM)
- FBXO5 (F-box protein 5): (cell type enhanced, 94.4 nCPM)
- MAZ: (cell type enhanced, 17.9 nCPM)
- HBM: (cell type enriched, 1661.6 nCPM)
- EPB42: (cell type enriched, 141.8 nCPM)
- LEFTY2: (cell type enhanced, 1.5 nCPM)
- MINPP1 (multiple inositol-polyphosphate phosphatase 1): (group enriched, 225.0 nCPM)
- NUSAP1: (cell type enhanced, 12.0 nCPM)
- ALAS2: (cell type enriched, 1762.3 nCPM)
- NATD1: (cell type enhanced, 50.5 nCPM)
- ATAD2: (cell type enhanced, 342.2 nCPM)
- DIAPH3: (cell type enhanced, 291.6 nCPM)
- HBA2: (cell type enriched, 180862.5 nCPM)
- RFC4: (cell type enhanced, 94.0 nCPM)
- LIG1: (cell type enhanced, 100.5 nCPM)
- BRCA2: (cell type enhanced, 150.6 nCPM)
- DKC1: (cell type enhanced, 204.0 nCPM)
- RHD: (cell type enhanced, 182.3 nCPM)
- UGGT1 (UDP-glucose glycoprotein glucosyltransferase 1): (cell type enhanced, 222.7 nCPM)
- KIF15: (group enriched, 41.5 nCPM)
- H2BC13 (H2B clustered histone 13): (group enriched, 32.2 nCPM)
- MCM4: (cell type enhanced, 288.2 nCPM)
- MMS22L: (cell type enhanced, 181.8 nCPM)
- H2BC10: (cell type enhanced, 19.7 nCPM)
- APOBEC3B: (cell type enhanced, 5.9 nCPM)
- VRK1 (VRK serine/threonine kinase 1): (cell type enhanced, 268.2 nCPM)
- SYNGR1: (cell type enhanced, 388.2 nCPM)
- HNRNPAB: (cell type enhanced, 647.2 nCPM)
- BRIP1: (cell type enhanced, 195.1 nCPM)
- CCNF: (cell type enhanced, 44.7 nCPM)
- NME4: (cell type enhanced, 372.5 nCPM)
- RHCE: (cell type enriched, 184.4 nCPM)
- CA1: (group enriched, 6551.1 nCPM)
- H2AC14: (group enriched, 537.4 nCPM)
- RACGAP1: (cell type enhanced, 76.0 nCPM)
- SGO1 (shugoshin 1): (cell type enhanced, 62.9 nCPM)
- CA2: (cell type enhanced, 1624.1 nCPM)
- H4C4: (group enriched, 68.7 nCPM)
- TRIM10: (cell type enhanced, 6.0 nCPM)
- CEP135: (cell type enhanced, 129.2 nCPM)
- KIF18A (kinesin family member 18A): (cell type enhanced, 72.4 nCPM)
- CIP2A: (cell type enhanced, 68.7 nCPM)
- CKAP2L: (cell type enhanced, 55.5 nCPM)
- UROS: (cell type enhanced, 234.9 nCPM)
- PRR11: (cell type enhanced, 26.3 nCPM)
- NCAPG2: (cell type enhanced, 156.6 nCPM)
- E2F1: (cell type enhanced, 38.0 nCPM)
- RBL1 (RB transcriptional corepressor like 1): (cell type enhanced, 185.4 nCPM)
- KIF23: (cell type enhanced, 86.7 nCPM)
- ARHGAP11A: (cell type enhanced, 3.4 nCPM)
- CDC25A: (cell type enhanced, 32.1 nCPM)
- CKAP2: (cell type enhanced, 127.6 nCPM)
- SLC10A4: (cell type enhanced, 19.0 nCPM)
- FOXM1: (cell type enhanced, 60.9 nCPM)
- MCM7: (cell type enhanced, 238.4 nCPM)
- YPEL4: (cell type enhanced, 36.9 nCPM)
- TRIM58: (group enriched, 477.6 nCPM)
- DCLRE1A: (group enriched, 21.3 nCPM)
- WDHD1: (cell type enhanced, 179.1 nCPM)
- APOBEC3C: (cell type enhanced, 6.5 nCPM)
- H2AC20 (H2A clustered histone 20): (cell type enhanced, 334.8 nCPM)
- H4C9: (cell type enhanced, 25.5 nCPM)
- H4C2: (cell type enhanced, 26.3 nCPM)
- GATA1: (group enriched, 151.7 nCPM)
- DEPDC1: (cell type enhanced, 54.9 nCPM)
- HBD: (cell type enriched, 2628.8 nCPM)
- CHEK1: (cell type enhanced, 99.8 nCPM)
- ZGRF1: (cell type enhanced, 86.1 nCPM)
- ART4: (cell type enhanced, 41.2 nCPM)
- WDR76: (cell type enhanced, 92.5 nCPM)
- C9orf40: (cell type enhanced, 75.4 nCPM)
- H4C6: (cell type enhanced, 48.4 nCPM)
- CR1L: (cell type enhanced, 126.2 nCPM)
- PRIM1 (DNA primase subunit 1): (cell type enhanced, 66.8 nCPM)
- H4C1: (cell type enhanced, 39.2 nCPM)
- CCDC15: (cell type enhanced, 70.0 nCPM)
- LDB1: (cell type enhanced, 131.5 nCPM)
- UBAC1: (cell type enhanced, 373.7 nCPM)
- MYL4: (group enriched, 249.2 nCPM)
- OR10Z1: (cell type enhanced, 2.8 nCPM)
- CPOX: (group enriched, 52.8 nCPM)
- FAM124B: (group enriched, 51.6 nCPM)
- ERMAP: (cell type enhanced, 99.3 nCPM)
- E2F8: (cell type enhanced, 65.0 nCPM)
- ICAM4: (cell type enhanced, 30.6 nCPM)
- SLC25A21: (group enriched, 986.8 nCPM)
- ALAD (aminolevulinate dehydratase): (cell type enhanced, 310.9 nCPM)
- GTSE1: (cell type enhanced, 65.6 nCPM)
- MCM10: (cell type enhanced, 96.8 nCPM)
- CDCA8 (cell division cycle associated 8): (cell type enhanced, 69.1 nCPM)
- EMID1: (cell type enhanced, 73.4 nCPM)
- POLE3: (cell type enhanced, 225.4 nCPM)
- KEL: (group enriched, 28.6 nCPM)
- TSPAN17: (cell type enhanced, 72.7 nCPM)
- GYPB: (cell type enriched, 284.5 nCPM)
- XRCC2: (cell type enhanced, 44.1 nCPM)
- ORC6: (cell type enhanced, 86.7 nCPM)
- H4C12: (cell type enhanced, 2.6 nCPM)
- KIF4A: (cell type enhanced, 88.8 nCPM)
- TFDP1: (cell type enhanced, 376.7 nCPM)
- FAM178B: (cell type enhanced, 396.7 nCPM)
- GYPE: (cell type enhanced, 74.0 nCPM)
- WNK3: (cell type enhanced, 189.7 nCPM)
- DMTN (dematin actin binding protein): (group enriched, 244.2 nCPM)
- SHCBP1 (SHC binding and spindle associated 1): (cell type enhanced, 93.3 nCPM)
- KIF11: (group enriched, 145.3 nCPM)
- H3C2: (cell type enhanced, 360.1 nCPM)
- STIL: (cell type enhanced, 87.9 nCPM)
- H2BC3: (group enriched, 57.0 nCPM)
- H2AC15: (cell type enhanced, 81.8 nCPM)
- KNTC1: (cell type enhanced, 105.1 nCPM)
- PKLR (pyruvate kinase L/R): (group enriched, 8.9 nCPM)
- GINS1: (cell type enhanced, 55.9 nCPM)
- RRM1: (cell type enhanced, 209.6 nCPM)
- RAD51AP1: (cell type enhanced, 78.8 nCPM)
- MELK (maternal embryonic leucine zipper kinase): (cell type enhanced, 110.7 nCPM)
- NDC80: (cell type enhanced, 80.5 nCPM)
- HMMR (hyaluronan mediated motility receptor): (cell type enhanced, 127.5 nCPM)
- MIMS2: (cell type enhanced, 276.4 nCPM)
- H2AC21: (cell type enhanced, 46.6 nCPM)
- PARPBP: (cell type enhanced, 116.0 nCPM)
- CDC25C (cell division cycle 25C): (cell type enhanced, 45.8 nCPM)
- DNAJC9: (cell type enhanced, 257.2 nCPM)
- FECH: (cell type enriched, 240.8 nCPM)
- CCNA2: (cell type enhanced, 122.6 nCPM)
- CENPM: (cell type enhanced, 84.8 nCPM)
- SUPT16H: (cell type enhanced, 327.7 nCPM)
- PRDX2: (group enriched, 1334.5 nCPM)
- SPC24: (cell type enhanced, 48.6 nCPM)
- SLC22A16: (cell type enhanced, 119.9 nCPM)
- TMCC2: (cell type enhanced, 283.7 nCPM)
- ESCO2: (cell type enhanced, 80.4 nCPM)
- POLQ: (cell type enhanced, 176.9 nCPM)
- TCF3 (transcription factor 3): (cell type enhanced, 128.5 nCPM)
- BIRC5 (baculoviral IAP repeat containing 5): (cell type enhanced, 154.8 nCPM)
- EPOR: (cell type enhanced, 125.8 nCPM)
- ITGA4: (cell type enhanced, 638.8 nCPM)
- NCAPH: (cell type enhanced, 96.5 nCPM)
- BLVRB: (cell type enhanced, 1710.2 nCPM)
- HBQ1: (cell type enhanced, 221.7 nCPM)
- NCAPD3: (cell type enhanced, 146.0 nCPM)
- H3C8: (group enriched, 91.3 nCPM)
- C10orf105: (cell type enhanced, 12.5 nCPM)
- FEN1: (cell type enhanced, 3.5 nCPM)
- SLC25A39: (cell type enhanced, 665.6 nCPM)
- HBB: (cell type enriched, 521402.5 nCPM)
- SLC38A5: (cell type enhanced, 95.7 nCPM)
- MKI67: (cell type enhanced, 369.6 nCPM)
- H2AC12: (cell type enhanced, 215.1 nCPM)
- ADD2: (cell type enhanced, 246.5 nCPM)
- BUB1: (cell type enhanced, 108.0 nCPM)
- MFSD2B: (cell type enhanced, 88.3 nCPM)
- LBR: (group enriched, 337.4 nCPM)
- PRC1: (cell type enhanced, 80.7 nCPM)
- NEIL3: (cell type enhanced, 34.0 nCPM)
- SMIM1: (group enriched, 225.3 nCPM)
- DNMT1 (DNA methyltransferase 1): (cell type enhanced, 317.5 nCPM)
- H2BC17 (H2B clustered histone 17): (cell type enhanced, 38.7 nCPM)
- SMC4: (cell type enhanced, 485.0 nCPM)
- AURKB: (cell type enhanced, 49.5 nCPM)
- H3C3: (cell type enhanced, 61.6 nCPM)
- SKA3: (cell type enhanced, 47.8 nCPM)
- H1-5: (group enriched, 703.2 nCPM)
- KIF26A: (cell type enhanced, 30.2 nCPM)
- EXO1: (cell type enhanced, 64.2 nCPM)
- ATAD5: (cell type enhanced, 322.5 nCPM)
- H2AC17: (group enriched, 252.7 nCPM)
- NCAPD2: (cell type enhanced, 108.4 nCPM)
- CAT: (cell type enhanced, 463.3 nCPM)
- MCM2: (cell type enhanced, 121.7 nCPM)
- ENSG00000284931: (group enriched, 167.6 nCPM)
- TSPO2: (cell type enriched, 61.5 nCPM)
- XK: (cell type enhanced, 64.7 nCPM)
- H1-4: (cell type enhanced, 336.2 nCPM)
- CENPI: (cell type enhanced, 47.8 nCPM)
- SMC2: (cell type enhanced, 251.2 nCPM)
- DUT: (cell type enhanced, 735.6 nCPM)
- DCAF12: (cell type enhanced, 402.3 nCPM)
- DSCC1: (cell type enhanced, 43.9 nCPM)
- ABCB10: (cell type enriched, 338.0 nCPM)
- ASPM: (cell type enhanced, 282.6 nCPM)
- FANCB: (cell type enhanced, 97.1 nCPM)
- H4C5: (cell type enhanced, 125.5 nCPM)
- METTL13: (cell type enhanced, 54.3 nCPM)
- GYPC: (cell type enhanced, 882.7 nCPM)
- CHAF1A: (cell type enhanced, 132.0 nCPM)
- ANK1: (cell type enhanced, 908.8 nCPM)
- GYPA: (cell type enriched, 235.2 nCPM)
- PLK4: (cell type enhanced, 61.9 nCPM)
- DNA2: (cell type enhanced, 102.5 nCPM)
- TFR2: (cell type enhanced, 236.0 nCPM)
- CD36: (cell type enhanced, 1495.3 nCPM)
- PNMT (phenylethanolamine N-methyltransferase): (cell type enhanced, 108.8 nCPM)
- SMIM10: (cell type enhanced, 65.4 nCPM)
- RFC5: (cell type enhanced, 59.5 nCPM)
- H3C13: (cell type enhanced, 6.0 nCPM)
- KNL1: (cell type enhanced, 141.6 nCPM)
- TMEM86B: (cell type enhanced, 25.0 nCPM)
- IFIT1B: (cell type enriched, 134.5 nCPM)
- CENPP: (cell type enhanced, 622.7 nCPM)
- BPGM: (group enriched, 313.0 nCPM)
- PPOX: (cell type enhanced, 86.1 nCPM)
- KIF20B: (cell type enhanced, 233.4 nCPM)
- RFC3: (cell type enhanced, 182.3 nCPM)
- ENSG00000285245: (cell type enhanced, 12.3 nCPM)
- E2F4: (cell type enhanced, 127.7 nCPM)
- RFPL2: (cell type enhanced, 5.5 nCPM)
- CENPH: (cell type enhanced, 123.0 nCPM)
- PRKDC: (cell type enhanced, 779.7 nCPM)
- PKMYT1: (cell type enhanced, 40.3 nCPM)
- TPX2: (cell type enhanced, 227.3 nCPM)
- H2BC7: (cell type enhanced, 121.9 nCPM)
- RFESD: (cell type enhanced, 138.2 nCPM)
- ZNF724: (cell type enhanced, 11.6 nCPM)
- MCM3: (cell type enhanced, 221.2 nCPM)
- SNCA: (group enriched, 920.7 nCPM)
- PCNA: (cell type enhanced, 361.4 nCPM)
- CDCA2: (cell type enhanced, 64.4 nCPM)
- SLC43A1: (cell type enhanced, 79.4 nCPM)
- TOP2A: (cell type enhanced, 500.6 nCPM)
- UROD: (cell type enhanced, 350.4 nCPM)
- KLF1: (group enriched, 383.1 nCPM)
- CDCA4: (cell type enhanced, 94.7 nCPM)
- FANCD2: (cell type enhanced, 90.2 nCPM)
- COL23A1: (cell type enhanced, 141.8 nCPM)
- TFRC (transferrin receptor): (cell type enhanced, 1607.6 nCPM)
- CDC45 (cell division cycle 45): (cell type enhanced, 67.5 nCPM)
- H2AC4: (cell type enhanced, 40.6 nCPM)
- ZNF367: (cell type enhanced, 104.1 nCPM)
- CDCA5: (cell type enhanced, 47.5 nCPM)
- HBA1: (cell type enriched, 129436.6 nCPM)
- ZNF492 (zinc finger protein 492): (cell type enhanced, 26.2 nCPM)
- CDH6: (cell type enhanced, 159.5 nCPM)
- ZNF620: (cell type enhanced, 32.7 nCPM)
- TANGO2: (cell type enhanced, 151.3 nCPM)
- SPECC1: (cell type enhanced, 365.1 nCPM)
- CENPE: (cell type enhanced, 238.4 nCPM)
- NUP62CL: (cell type enhanced, 95.6 nCPM)
- NUP210 (nucleoporin 210): (cell type enhanced, 179.9 nCPM)
- SLC4A1: (group enriched, 670.0 nCPM)
- RBM38: (cell type enhanced, 426.9 nCPM)
- RAD54B: (cell type enhanced, 29.1 nCPM)
- SLC25A37: (cell type enhanced, 2304.3 nCPM)
- POC1A: (cell type enhanced, 40.8 nCPM)
- HNRNPUL2: (cell type enhanced, 8.2 nCPM)
- ERCC6L: (cell type enhanced, 24.1 nCPM)
- VWCE: (cell type enhanced, 40.4 nCPM)
- POLA1 (DNA polymerase alpha 1, catalytic subunit): (cell type enhanced, 262.9 nCPM)
- DLGAP5: (cell type enhanced, 233.0 nCPM)
- H4C13: (group enriched, 16.2 nCPM)
- PAICS (phosphoribosylaminoimidazole carboxylase and phosphoribosylaminoimidazolesuccinocarboxamide synthase): (cell type enhanced, 217.2 nCPM)
- HJURP: (cell type enhanced, 53.1 nCPM)
- EIF5A: (cell type enhanced, 79.7 nCPM)
- SLC43A3: (cell type enhanced, 11.4 nCPM)
- BRCA1: (cell type enhanced, 157.1 nCPM)
- TICRR: (cell type enhanced, 24.1 nCPM)
- TMPO: (cell type enhanced, 360.6 nCPM)
- MYBL2: (cell type enhanced, 172.2 nCPM)
- H3C7: (group enriched, 98.9 nCPM)
- SEC14L3: (cell type enhanced, 17.0 nCPM)
- DTL (denticleless E3 ubiquitin protein ligase adapter): (cell type enhanced, 141.9 nCPM)
- H2AC16: (group enriched, 353.9 nCPM)
- ALYREF: (cell type enhanced, 160.3 nCPM)
- KIFC1 (kinesin family member C1): (cell type enhanced, 23.4 nCPM)
- CYTL1: (group enriched, 115.1 nCPM)
- CDC20: (cell type enhanced, 117.1 nCPM)
- C21orf58: (cell type enhanced, 115.2 nCPM)
- GINS4: (cell type enhanced, 25.9 nCPM)
- AHSP: (cell type enriched, 2430.9 nCPM)
- COL6A5: (group enriched, 3.3 nCPM)
- ZNF695: (cell type enhanced, 1.6 nCPM)
- KIF18B: (cell type enhanced, 63.8 nCPM)
- ZFPM1 (zinc finger protein, FOG family member 1): (cell type enhanced, 176.6 nCPM)
- ANKLE1: (group enriched, 35.1 nCPM)
- TMEM14C: (cell type enhanced, 110.1 nCPM)
- MCM6: (cell type enhanced, 171.2 nCPM)
- TMEM14B: (cell type enhanced, 161.8 nCPM)
- CDK1: (cell type enhanced, 125.8 nCPM)
- CLSPN: (cell type enhanced, 151.6 nCPM)
- CDC6: (cell type enhanced, 69.4 nCPM)
- SPTA1: (cell type enriched, 538.2 nCPM)
- MCM5: (cell type enhanced, 183.2 nCPM)
- POLE2: (cell type enhanced, 180.9 nCPM)
- HMGB2: (cell type enhanced, 1125.5 nCPM)
- NCAPG: (cell type enhanced, 137.5 nCPM)
- KIF20A: (cell type enhanced, 22.5 nCPM)
- H2BC12: (cell type enhanced, 42.0 nCPM)
- H2AC11: (cell type enhanced, 271.8 nCPM)
- UHRF1: (cell type enhanced, 57.7 nCPM)
- SPTB: (cell type enhanced, 296.7 nCPM)
- KIF14 (kinesin family member 14): (cell type enhanced, 74.3 nCPM)
- SPN: (cell type enhanced, 5.8 nCPM)
- RHAG: (cell type enriched, 433.8 nCPM)
- SEC14L4: (cell type enhanced, 25.5 nCPM)
- METAP2 (methionyl aminopeptidase 2): (cell type enhanced, 730.1 nCPM)
- HELLS: (cell type enhanced, 137.9 nCPM)
- FANCI: (group enriched, 193.8 nCPM)
